# ESRRA HEPG2 HG19

Organism: Homo sapiens
Source: ChEA3, ENCODE ChIP-seq library
Content: genes bound by the factor in one ENCODE ChIP-seq experiment

Putative targets (109):
RNMT, MIMS1, PDRG1, FANCD2, SOD2, SLC25A6, EPS8L2, MIR2861, NRSN2, MLXIPL, VCL, NIPSNAP1, PDPK1, HAAO, MIR3960, CRAT, KHDRBS3, MZB1, ISOC2, NDUFA10, NLRC4, PPIA, TSR2, UCKL1, ACSS1,
TCIRG1, SSC4D, ZNF57, PCYT2, FAM168B, ATP5MC3, H6PD, AGMAT, OPLAH, AFG3L2, NUDT3, TP53INP2, TPRN, DCAF11, GDI2, HUS1, MCRIP2, ADI1, PTPA, NOP16, SFXN4, TRIM47, FASTKD1, MLLT10, GNA11,
HSD11B2, CDK9, GPT, STARD7, TKT, COX5A, GPCPD1, MPC1, ZC2HC1C, SH2B1, AKAP1, HADHB, CDT1, SIRT5, CCDC148, MOGAT3, AIFM2, HIGD2A, FEM1B, MTFR1L, COQ9, BPHL, HECTD1, CIDECP1, GSTM4,
NR2F6, ACY1, OGDH, HEATR5A, FASTKD5, HADHA, SOX12, PAQR8, AKT2, TAOK2, ZNF839, MED9, CIAPIN1, AGT, KLHL24, PKP4, RAB17, UBOX5, DLX2, ACAT2, ABCA2, MIR663A, ESRRA, KMT5A, TRAPPC12,
GFI1B, NDUFS7, EIPR1, PGLYRP2, SAMD4A, TRAP1, SLC35B2, USP31, MIR641
